# positive regulation of membrane depolarization during cardiac muscle cell action potential

Organism: Mus musculus
Source: Gene Ontology annotations
Aspect: biological process
Evidence codes: IEA electronic annotation; ISO sequence orthology; ISS sequence or structural similarity

Any process that activates or increases the frequency, rate or extent of membrane depolarization during a cardiac muscle cell action potential.

Genes annotated directly (2):
- Ank3 (ankyrin 3, epithelial): involved in, ISS; ISO
- Rangrf (RAN guanine nucleotide release factor): involved in, IEA; ISO

Identifier: GO:1900827
Synonyms: up regulation of membrane depolarization during cardiac muscle cell action potential; up-regulation of membrane depolarization during cardiac muscle cell action potential; upregulation of membrane depolarization during cardiac muscle cell action potential
Parent terms: is a regulation of membrane depolarization during cardiac muscle cell action potential; is a positive regulation of membrane depolarization
Regulates: positively regulates membrane depolarization during cardiac muscle cell action potential
